# H3K27me3 IMR90

Organism: Homo sapiens
Source: Enrichr library Epigenomics Roadmap HM ChIP-seq
Set type: genes marked by a histone modification in a cell type, from ChIP-seq
Resource: http://www.roadmapepigenomics.org/

Genes (1432):
CCL3, CEACAM5, NOXO1, FRZB, TULP1, AK4, CLDN9, ASPG, IL17A, EPB41L3, FHL1, XYLT2, LHFPL3, NUP62CL, CKB, PCOLCE2, TRIM43B, KLK14, SERHL2, BSPH1, EYA1, PLCL1, MYOZ3, CEACAM4, DNAI2,
MPZL2, PANX2, SLFN11, CCL4, CRX, ICA1, SH3GL3, MIR19B2, GRIK1, ZNF804B, SLC5A7, FABP7, SULT2A1, LYPD5, ZNF385B, ADCY8, ADAM22, RYR2, PLCXD3, DYTN, PLD5, CHRNA5, RNASE12, SYT13, TSLP,
GCG, MAGEL2, ARHGEF9, MIR3065, SYNPR, SLC27A6, FXYD6, KRTAP9-7, WFDC9, MFSD6L, STAC2, TNFRSF13C, NR0B2, TRIM77, UGT1A5, TMEM74, PTPRN2, CR2, KLK15, APLNR, SUSD5, PRSS57, SPAG6, THRB, GREB1L,
GPR143, NOS1AP, ARMC3, TIMP4, TRIM49D1, GABRA2, ARAP2, STEAP4, RIPPLY2, NEFM, DSC2, RNF39, WFDC12, CYP3A5, PRR5, BARX1, SLC45A3, AJAP1, OXGR1, TTLL10, PRLR, WEE2, BANK1, POU6F2, PRR15,
CLSTN2, VSNL1, DCST1, SP7, SIRPG, EPHA6, COL11A1, CASKIN1, KRT25, IFNA1, PTH2R, GALNT12, SLC6A14, TMEM45B, EDARADD, IGSF21, ULBP2, UGT1A8, MRO, RASEF, HS6ST3, KRT1, RAB19, HCRTR2, PRSS3P2,
NCAM2, ZDHHC11B, GPR84, ATP6V1B1, IL17F, FIGLA, GJB1, STYK1, HVCN1, CDH22, PTCHD3, HOXD10, CHMP4C, DCT, CDHR3, DYDC2, SULT4A1, KLHL31, CD3D, STK33, IGLON5, KIF21A, PRDM16, CNTN5, CRIP1,
PRG2, AURKC, GRIK3, PODN, CACNG8, GIMAP8, FGD3, RTN1, KCNH8, NOXA1, DPYS, FMO1, OR4D1, CCDC73, RAB3IP, TFAP2C, CPE, CH25H, MRAP2, ARHGAP36, SLA2, CFTR, LILRA6, DIAPH2, ASXL3,
CA8, NPY, MMP28, PHYHIPL, SYT10, CERS4, LRRC18, CYS1, UGT1A9, CADPS2, RALYL, FREM2, HMGCLL1, QRFPR, BOLL, CDH18, CLVS2, TNFRSF10C, COL25A1, RPS6KA2, HOXD8, WNT7A, GCNT3, SLCO5A1, STMN3,
BMP15, PENK, IQCF5, KSR2, DSC3, KLK13, GH2, DNASE1L3, CYP4F22, CHST9, CEACAM7, NPAS4, SPP1, PAX9, LGI1, B4GALT6, PSG3, MFAP5, OLFM2, MAGEB2, OTP, LRRC52, CHRNA7, ASCL4, SLIT2,
MIR190B, CES1, VWF, PTPRZ1, PLA2G7, HDAC9, SLC24A3, KDR, EREG, TMEM150C, FAM110B, OR10P1, DOK6, PKNOX2, AFF3, GPC3, MAP7, SV2C, NHLH1, CCR4, AFF2, RDM1, CA3, TMEM132E, TFAP2E,
AMPD3, ANO9, LILRA1, CCL15, TNK1, SALL3, CRIPTO, STXBP5L, ARL5C, HS3ST1, FAM149A, CST6, ABCA5, CALB1, EMX2, SH3BGRL2, LYPD6, NPFFR2, GNAO1, CR1, ANKRD65, ANXA3, RDH8, FGFR2, MAST3,
RAB39A, TRIM49D2, DAPL1, TBX20, XCR1, SPO11, POU4F1, MYO7B, DCLK3, TMEM121, FGFR4, MAGEB4, APOL4, TCEAL7, ANKRD6, RYR1, CELF2, PTPRE, CELF4, ST8SIA2, STRBP, ILDR1, GAL, GSX2, KCTD8,
FRG2B, P2RX5, CRYGA, BCL2L14, GCKR, GALNTL5, WDR64, CELA3A, RASL10A, CHRFAM7A, PDZRN4, CRNKL1, ITIH5, EPHX3, MMD2, CNTN1, LMAN1L, MIR338, MT3, UCN3, LRRN1, CHSY3, ERC2, A4GNT, OOEP,
CD177, EGFL6, GPC4, DNASE1L2, IL5, DENND2D, PODXL2, SIDT1, NAT1, MIR9-1, CRLF1, FAM169A, FBXO39, TRIM64, ATP1B4, TRIM51, TPD52, ACSS3, MIR34C, GABRQ, TPSG1, CALCA, TOX3, ABCB4, ADAMTS16,
MDGA2, HAPLN1, HS3ST4, NTN3, HOPX, PRSS2, CCRL2, SLC6A20, SEC31B, NBEA, HOXA7, ATP12A, FUT1, SIRPB1, SNX10, RPRM, CCDC38, PAX4, NRCAM, CA2, FEZF2, TMEM196, CCL4L1, NANOG, CD14,
OR10V1, CTXN2, BSX, CCR7, FHDC1, CES5A, CXCL6, PROX1, KCNH1, SYNE2, PRIMA1, STK32A, LIMS2, GAPT, MAGEB1, S100A8, OPRK1, EMX1, CELSR1, SAA2, ENTPD3, PTCHD1, DYDC1, IGDCC3, SLITRK5,
FMOD, SDR42E1, FGF3, SGCZ, MIR346, KRTAP4-12, PKHD1L1, PTPN3, NOS1, PCDH8, POU2AF1, RNF180, NPC1, SLC30A10, RASSF10, UGT1A3, CACNA2D4, USP43, FRMD3, OR8B8, LHFPL4, CACNA2D3, CHST4, DEFB135, RBPMS2,
TREML2, SLC11A1, KIAA1217, CTPS2, GREB1, ACTL7B, RGR, RIBC2, MRGPRX3, TRPC5, IFNA8, HMX3, TEKT1, B3GAT2, SAA3P, ST6GALNAC2, CHRNB2, KL, BEX1, CCK, LIM2, PSG7, PRKCQ, CCDC3, ENTPD2,
PARM1, PCSK2, KCNMB1, KCNJ15, ARHGEF33, NAALAD2, NOX1, BIK, CALCR, OLFML2B, CCL22, SOX7, MTMR7, ARHGEF6, DMRTA2, SATB2, APOL3, RARB, GALNT3, EPHB1, SRMS, SPON1, CLCA2, ADAMTS20, RPTN,
KRT24, ISLR, FOXN4, TSHZ2, COX6B2, B3GNT4, PRPH, GCA, SLN, CAMK1D, INSM1, PLEK, EPHA5, APOL1, TMC3, ABHD12B, DACH2, TMC6, RGS7BP, PRLHR, DAB1, CHRND, CPLX2, KCNK10, PTPRT,
NPM2, IL10RA, CDH15, ALK, LRP2, TJP3, ANO5, DOC2GP, COL9A3, CRMP1, IL7, NPY5R, UGT1A4, MRGPRX4, AK4P3, DDC, SPSB4, SACK1B, MEOX2, TEKT2, PGR, PAX1, BEST2, RNASE13, APOC2,
MIR421, PLA2G2E, FZD10, LILRA4, CCL3L3, IGSF3, CCDC85A, CYSLTR2, MYCN, PLCG2, NR1H4, NDP, SLC35F1, MGAT3, GPM6B, RGL3, SAG, ZIC3, COBL, BHLHE22, IGSF9, SGPP2, MYOT, GRM8, WSCD2,
CA5B, SPNS2, CCDC88B, FGF21, FRMD4A, FAM81A, DBX2, PTH, GAS2, RIPK3, GRM6, CXCL3, ALPG, GALP, NANOGP1, TCAM1P, SLC34A3, RPL3L, FAM3B, ZAN, CR1L, CRCT1, SPOCK3, CNFN, MAPK8IP1,
CAPN8, RTBDN, GNAL, AQP8, PDE3B, TFDP3, FNDC1, PTPN5, NEBL, BCL2L10, GPR152, CCL26, CSH2, NLRP12, CD74, RAG1, WSCD1, SLCO2A1, SLC6A15, NOL4, CCL19, GSC, DHDH, RAPGEF4, MMEL1,
AQP9, RAP2C, CEACAM1, CSMD2, SPTBN4, RTN4RL2, STX11, CXCL1, COL17A1, DLGAP1, NPBWR1, DMRTA1, IFNA13, LHCGR, ADCYAP1, PLXNA4, PABPC1, HERC6, SPI1, S100A9, ARHGEF3, CASR, CBFA2T3, SNCA, PSG6,
LRRK2, GFRA1, RNASE10, COL4A3, OTOP1, ARMCX4, MIR374B, G0S2, RFX6, GRHL2, APOL2, PTPRU, SOSTDC1, SLC36A2, AUTS2, CTNND2, KRTAP5-10, TNFRSF10B, SNX31, NETO1, B4GALNT2, HEPACAM2, TAAR6, SKOR1, EOMES,
ZCCHC13, NCAM1, DBX1, TRIM64B, TLR5, CEACAM3, SYT7, DNAH11, HTR2C, GRIN1, CHRNA6, BANF2, GIPC3, CRYBA4, VWC2, FOLR2, MEST, IL36A, DTNA, HBZ, MATN3, PARD6B, BEX2, HKDC1, ENTPD8,
KLF17, FNDC9, TMC2, IL17RB, SULT1A3, DEFB129, KCNC3, CILP, SNCB, SLC36A3, RNF220, KRT17, CXCL14, IFNA10, SLC6A3, PRKAG3, HES5, SAMD5, SLC16A12, CRYBB2, ARHGAP29, MYH14, IL17C, LMOD2, ALPI,
SOX2, PTGDR, HPGD, SEC14L4, STEAP2, BPIFA1, EGLN3, NTNG1, NELL1, VSIG1, SYT9, SLC25A14, RLN1, KRTAP9-8, FGF6, DCX, CD6, C1QTNF4, NSFL1C, MIR138-2, CSHL1, CNR1, A1CF, NME5, MIR532,
UGT1A6, B3GAT1, PHEX, ADAMTSL2, CTNNA3, BATF3, FGF11, LRRC38, NEUROG2, CST9LP1, ONECUT2, ARID3C, FAM187B, ADCY2, TCF24, KCNMB2, SGCG, RHOBTB1, COMP, NR0B1, PIK3CD, FMO6P, PPP1R36, BTC, CCL5,
GMNC, USP50, RHCE, SYBU, OR1N2, IGBP1, ADAMTS8, OTC, CYP17A1, IFNA17, DYNC1I1, ADRA1A, CELA3B, CPVL, GRIK5, BARHL2, VSIG4, ONECUT3, SLC9A2, PYCARD, SPACA1, TRPM6, SLC38A5, KLHL23, SERPINA7,
IRF6, ODF4, TAC1, RIMS1, WNT2, RGS7, ARHGAP6, SERPINB10, SLC26A3, PLBD1, CERKL, SLC35F4, OR2K2, IRX2, PPFIA2, CNPY1, RXRG, MAP3K15, CPA3, JAKMIP1, TREH, JAG2, NPW, LIPG, RBM41,
TAT, MYRIP, OR4D2, THNSL2, KRT28, ATP13A4, IL10, SLC24A4, TF, LAMA1, CST9, CADPS, FAM162B, CYP2J2, SERHL, RGS11, LILRB2, DEFB126, LY75, PCBP3, DNAH10, SLC29A2, PRUNE2, NTRK2, TRIM49,
MIR124-2, PSG4, CACNA1E, TEF, SEMA3E, SPIB, NPTX2, AGTR1, PKP2, PPP1R14C, DLK2, ULBP1, BMPR1B, SCN10A, DOCK8, TMEM176B, SLC2A3, PON3, MAF, FOXQ1, IFNA21, KCNA4, DNER, KRTAP9-3, NLRP6,
EPHB6, TMEM145, SYT8, SCGB3A1, BHMT2, NPHS2, KRTAP17-1, CITED1, RELN, ECT2L, CCL3L1, MGP, ORM1, FGF20, NMBR, PCYT1B, PREX2, TRPM3, SCUBE2, TDRD1, IL1RAPL1, GRIN2A, KLK10, IFNA6, CCL7,
OR13J1, SERTAD4, GPR158, OAS1, GRIA2, GATA3, KCNA3, ANO3, ADAMTS17, LRRC10B, TTC29, PYY, PEX5L, ALDH3A2, KIF26A, IFNA5, COL4A4, PDE6G, CELF3, ZC3H12B, SRPRB, L1TD1, KRTAP9-9, ANKRD45, RNASE11,
ANXA13, DNASE2B, IFITM5, APOE, SFRP2, OR1L8, ELMOD1, MSMB, POU3F3, VTCN1, GPR88, ENPP6, KCNIP2, MIR222, SYT3, CLEC4G, MIR205HG, SNAI3, PPP1R1A, CDCP1, IFNA16, CSF2RB, CNTN4, NRG3, OPTC,
NKD1, NCKAP1L, AKR7A3, FRMD4B, CCL18, F5, NXPH2, KCNIP4, CHD7, SLC39A8, KRTAP5-2, NDST3, TTC9B, AMDHD1, PCSK1, SPDYE4, SCGB1C1, SDR16C5, DMRT3, TNFRSF10D, FXYD6P3, ACY3, CPNE7, SDK2, NMU,
EPHA3, SLC6A11, ARHGAP24, CRIPTO3, CXCR1, MIR34B, MIR216A, TGFA, OR8A1, LSP1, PABPC3, FOXI2, SEMA6D, ASCL1, KLHL13, TNS4, MCTP1, KRTAP9-4, CXCL5, MPL, ISM1, GPR27, ENPP5, LEMD1, ACACB,
LRRC61, MALL, CRTAC1, ALOX5, SLC7A14, GPR61, SRD5A2, SLIT3, RAB9B, CACNA1D, AMHR2, MIR188, UNC5C, TNN, LILRB5, CCDC39, SORBS3, KRTAP4-6, MARK1, KRTAP5-7, TMEM215, TMIE, SCT, GAS7, ZDHHC11,
NUDT11, KRT71, RUNDC3B, KRTAP9-6, ERN2, NRXN1, MRGPRX2, IFNA14, CNKSR2, EPS8L1, DPEP1, ACSL4, ULBP3, SEMA4A, KCNB2, SLC1A1, GPRC5C, KLB, NUDT10, SLC15A5, CEACAM6, TNFRSF10A, NPY2R, MYF5, UGT1A7,
PCDH10, MAL2, NKX1-2, GRIN3A, COL2A1, CCDC162P, KRT20, COL19A1, CRH, NRK, PTPRD, CHAD, MME, RBFOX3, OR52A5, FBXO41, LRRC25, GATM, HCN1, ROBO2, KLHL4, SULT1A2, KCNG2, CHL1, SPZ1,
ADAP2, SLC19A3, POU3F2, ASS1, KRTAP4-11, RNASE2, PLXNC1, FGF14, CALY, SAMD7, CCND3, SEZ6L, VSTM5, LRFN5, IGBP1C, KCNN2, VANGL2, NAP1L2, MBOAT4, INSL3, TREML4, CHRNE, GRPR, PRSS1, INSM2,
CADM3, AZGP1, KRTAP4-7, ADAMTS19, NOVA1, DDX25, CARTPT, KLHL32, ORM2, EXPH5, ACTC1, FRG2C, TMEM213, PSG1, IKZF1, ISM2, IFNA7, LILRB1, IFNA2, EIF4E1B, SRSF12, KCNAB1, SOX3, SLC4A10, CYP3A43,
NMUR1, MFSD6, GRM5, TMC8, CYP2G1P, PLCL2, BSN, FOXO1, SHISA9, PCDH17, EPHA7, ICAM1, CYP1B1, AKR7A2, NANOGP8, TSPAN7, GNAZ, DSG2, SNX22, PROKR1, LY75-CD302, KRTAP5-4, KRT33A, SORCS2, RGS6,
VPREB1, TRIM49C, TMCC3, ARHGEF26, THEMIS, KCND2, FCGR2A, SCGB1C2, GPR50, GJA5, PSG8, SLC23A2, SHISA6, DRD2, XK, KIAA1210, RNF43, GPR149, ART1, SLC2A14, PLEKHG1, OR51G2, MIP, OPN4, FRG2,
KCNQ3, FAM170B, UGT8, STXBP2, TRIM49B, B3GALT5, VGLL4, EFHC2, SLC37A2, OLFML1, PPEF2, PPP1R9A, CMTM2, KRT86, KLHL35, PCLO, TBC1D8B, CRISPLD1, ADIPOQ, MAPK4, HMX1, FREM3, MAOB, CDHR1, SRGAP3,
PLXNA2, MAST4, TRIM51G, PHACTR3, ARHGEF4, TBX4, IGLL1, VPREB3, CCL4L2, NTM, HS3ST2, PRDM6, CYP7B1, SPECC1, GMFG, KCNMB4, GAST, CXCR4, DCST2, OR1I1, EPB41L4A, SEMG2, ESM1, MPPED2, PYY3,
MYOM3, DGKI, PABPC5, PDE4B, GH1, GRID2, VRTN, FAM78B, PRDM14, IFNA4, TAAR2, TRIM43, MAK, CYYR1, KLHL15, SLAMF8, RHD, FAM110C, MECOM, SLITRK3, FXYD2, MATK, CLDN3, NRG1, SEMG1,
RIC3, FRMD7, ST6GAL2, SLAIN1, GRAMD1B, GABBR2, MAST1, NLRC4, CLDN7, GPRIN3, LRRTM1, NKAIN2, TAGLN3, PSMA1, DISP2, PROP1, SORCS3, MIR374C, SNTG2, DLG3, CHMP7, NKG7, RPGRIP1, PDE1C, RAPGEF5,
IRAK3, PRRG4, SLFN13, TMEFF2, PGM5, SLC22A23, AKR7L, GFRA3, WNT7B, KLRG2, PLAGL1, GVINP1, MIR375, GABRB2, MIR1179, MPEG1, SMC1B, KLF8, VWA3B, AKAP4, VSTM2B, KLRD1, CCL23, AIM2, DOK5,
ZAP70, REST, DES, HRH2, GPR6, LCN2, CSH1, UGT1A10, OR6X1, BEND5, ARHGAP27, FRAS1, HRK, LMO3, ANKS1B, DKK2, SLC30A3, SULT1A4, VWA5B2, RASSF6, CNNM1, CXCL2, ENPP4, SP8, LILRA2,
PIEZO2, CD8A, MIR18B, TAF4B, LPAR4, ST6GAL1, SHC2, CRYGB, OR10A6, TRIM64C, ACTN2, ST8SIA4, EN2, DRD5, OTOR, PLD4, TTC24, PAQR9, C1QL1, CHST15, ISL1, TGIF1, DLEC1, MIR20B, UNC5D,
THSD7A, PPM1H, ATP6V0A4, MIR106A, PRSS3, COX4I2, TFDP1, MIR92A2, ZHX2, CES1P1, GPR15, HIF3A, GLB1L2, SLC22A3, ST14, TLL1, CD209, SUN3, IGLL5, NAT2, DUSP26, GABRA4, IRGC, STOX2, DAPK1,
KRT222, PDK3, FOLR3, KRTAP9-2, GRIA3, TMEM229A, TLR2, AADACL2, IQGAP2, NKX6-1, TRH, NAP1L3, SULT1A1, KIRREL2, OR10AD1, TMEM130, VWDE, SH2D1B, LILRA3, CD24, SERPINF2, PTPRO, SCIN, RNASE3, PIP5K1B,
RGN, PIK3R6, GUCY1A2, ATP1A3, ILDR2, EPDR1, PHYHIP, UBQLN3, CST9L, TGM6, GRIN3B, METTL21C, NKAPL, AIPL1, PPM1J, CDA, ROS1, AOX2P, GKAP1, CACNG5, INSL5, ST6GALNAC1, GIPC2, CACNB4, TCEAL8,
SOWAHB, HCAR1, PSG9, PRELP, ADAMTS18, NXF3, SEMA6A, GALR1, SLC8A3, SLC17A8, SLC16A9, PCDHAC1, RLN2, INPP4B, GLS2, MAOA, SPTSSB, STXBP6, SAA1, PGLYRP2, MTUS1, ALPP, ASTN2, GAD2, TAS2R40,
SCN7A, CA13, XKR4, KRTAP5-8, TG, DIRAS2, SYCP1
